Visceral area, layer 6b
Mus musculus, Enrichr library Allen Brain Atlas

Set type: genes expressed above or below the brain average in a brain structure
Resource: http://www.brain-map.org/

Up-regulated or higher (301):
Abca3, Acbd6, Acot12, Acvr1c, Acvrl1, Adam10, Adh5, ADSS, Afap1l1, Ager, Akap6, Akirin1, Aldh1b1, Alg6, Alkbh8, Ambra1, Amfr, Ankrd26, Ap1g1, Ap2m1, Apbb1, Aph1b, Arnt, Ash1l, Atoh8,
B3gnt2, Bag4, Birc2, Bmal2, Bmp8a, Bop1, Brd7, Brsk1, C10ORF90, C12ORF71, C17ORF49, C5ORF52, Cacna1b, Casp7, Cav2, Ccdc54, Cchcr1, Ccn2, Ccr3, Cd180, Cd300ld, Cdc14b, Cdc34, Cenph, Chst4,
Cimap1d, Clic5, Cnot1, Coch, Col24a1, Crk, Ctnna1, Cwc22, Cwh43, Cyld, D130043K22Rik, Dab2ip, Daxx, Dct, Disc1, Dnttip2, Dzip3, E2f3, E2f4, E2f7, Ece1, Edar, Eef1e1, Eif2ak3, Emd,
Eml1, Ephb2, Ephb6, Epn2, Erap1, Erbin, Esrp1, Etfa, Exosc2, Fat1, Fbxo45, Fdft1, Fer1l5, Fgd2, Fli1, Foxo3, Fpgt, Fstl3, Gcnt2, Gimap8, Gmpr2, Gnao1, Gnb1l, Gnb4, Gng10,
Gng2, Golga7, Gpa33, Gpr155, Gpr21, Gpr35, Gpr50, Gprin3, Grip2, Grm3, Grpr, Gtf3c1, Gtpbp2, Hcrt, Hipk1, Hnmt, Hoxc11, Hoxc6, Hoxd4, Hrh4, Hs3st2, Hspa12b, Ide, Ier3, Ifnk,
Igsf21, Iho1, Il12rb2, Ilf2, Inhbc, Inppl1, Insig2, Irx6, Itga5, Jaml, Kat14, Elk3, Kcnk2, Kctd10, Kctd14, KIAA0355, KIAA1462, Kptn, Krt80, L3mbtl3, Lag3, Larp1, Leng9, Lig1, Lmo7,
LOC100129361, Lpar3, Lpcat3, Lpl, Lrp3, Lrriq1, Lsm14b, Mcm7, Med10, Megf8, Hgf, Mettl13, Mical1, Mical3, Mixl1, Atr, Mmadhc, Mrps33, Mrps6, Mtdh, Mtx2, Myct1, Myl4, Nanos2, Ndfip2,
Ndst1, Ndst2, Ndufc2, Neurl4, Nexn, Nfat5, Nr1i3, Nt5c, Ntsr2, Nudcd3, Ocrl, OR11L1, OR7C1, P4ha1, Pard3, Patz1, Pbx2, Pcdha3, Pcdhgb1, Pcsk7, Pde6d, Pde7b, Pdgfa, Pdia5, Pglyrp3,
Phyh, Pik3r5, Pkd1l1, Pkdrej, Plaur, Pnrc1, Polr3h, Ppp1ca, Prkci, Psmc3, Pyy, Rad18, Rarb, Rars2, Rasd2, Rasgrp2, Rbms1, Rcan1, Rell1, Rerg, Rhbdl2, Riok3, Rnase6, Rnf130, Rnf138,
Rnf151, Rnf6, Rspo4, Rtl1, Runx1, Rusc2, Rxfp1, Samd4b, Scn11a, Septin7, Serpina7, Serpina9, Sh3bp1, Sh3gl3, Slc10a2, Slc10a7, Slc1a2, Slc30a7, Slc37a1, Slc5a1, Spg11, Ssbp3, Ssr3, Ssrp1, St3gal1,
Stim1, Syt12, Taf1a, Taf6, Taok1, Tapbp, Tas2r139, TAS2R14, Tbcd, Tbck, Tbpl2, Tbrg1, Tent5a, Thbs4, Thoc3, Timm8b, Tle4, Tmbim4, Tmem11, Tmem9, Tmem97, Tmpo, Tmub2, Tpd52, Treml1,
Tslp, Tusc2, Twist2, Txndc15, Txndc2, Ubl5, Ubxn6, Usp10, Utp4, Vps4a, Wdr75, Wnt10a, Wsb2, Yju2, Ythdc1, Zbed3, Zc3h14, Zfp281, Zfp366, Zfp652, Zfp710, Zfp830, Zmym6, ZNF395, Znhit2,
Zswim6

Down-regulated or lower (300):
Adamts1 Ahcy Ahcyl2 Aldh18a1 Aldh1a2 Aldh9a1 Alpk3 Alppl2 Ampd3 Ap2a1 APOBEC3B Asb9 Atad5 B9d2 Bik C11ORF70 C14ORF37 C16ORF54 C17ORF50 C17ORF97 C19ORF38 C2ORF61 C8ORF74 Cacybp Calhm4
Camp Caprin2 Cars1 Ccdc146 Ccl22 Ccnb2 Cd46 Cdhr2 Cdk1 Cdk5 Cel Cela1 Cenpn Cfd Cflar Chad Chaf1a Chtf18 Ckap2l Cldnd2 Clhc1 Cma1 Cmpk2 Cmtm8 Cox16
Cryba4 Crygd Ctdsp2 Ctrl Cubn CYP4F8 Cyp51 Ddx28 Dek Depdc1a Dera Diaph1 Dio1 Dmbt1 Dock7 Dok7 Dpy19l4 Efemp2 Eif4a3 Elovl3 Eppin Epo Ermap F11 Fabp12
FAM127A Fam178b Fam89b Fchsd2 Fermt3 Fgd6 Fgf14 Fgf20 Fgg Fibp Fign Fkbp9 Fsip2 Ftcd Fuz Fxyd4 G3bp1 Gfral Gjb5 Gli1 Gli2 Gnaz Gnrhr Golph3l Gp2
Gpc6 Gulp1 Gzmk Hal Hmga1 Hormad1 Hoxc9 Hspg2 Ifitm5 Igf2bp1 Il13ra1 Il17rc Il1r2 Il27ra Il31ra Ints4 Ints7 Iqcf1 Irs2 Itga3 Kcne3 Kcne5 Kcnj16 Kdm4c KIAA0040
Kirrel2 Klhl34 Klrg2 Krt27 Kyat1 Lcp2 Lefty1 Lgals3 Lmx1b LOC102723903 Lox Lrp2bp Lrr1 Lyg1 Lztfl1 Masp2 Mc3r Mcm8 Mgmt Mif4gd Mill2 Mogat1 Mogat2 Mrpl32 Ms4a1
Mtm1 Mtss1 Muc6 Myo1h NAT6 Ndor1 Nek8 Neu2 Nfib Nipa2 Noxo1 Nt5c3 Nudcd2 Nudt4 Nup58 Odam Oplah Or51e1 Ostn P2ry10 Pafah1b3 Pakap Palb2 Parp10 Pde6b
Pdlim4 Pex3 Pgghg Pla2g4a Pla2r1 Plin4 Plpp2 Pnma3 Pnpla3 Pole3 Pon2 Ppp4c Ppy Prkag3 Pth Pudp Rab3il1 Rad9b Rai1 Rapgef6 Rarres2 Rasip1 Rbm27 REG1B Rhbdd2
Rhebl1 Ripk2 Rnf216 Rpl12 Rpn2 Rps15a Sall4 Scamp4 Scfd1 Scn7a Sectm1b Serp1 Wbp4 Sfr1 Sgcg Shd Slc12a3 Slc12a8 Slc13a3 Slc16a3 Slc25a15 Slc25a34 Slc28a2 Slc35a3 Slc35e1
Slc38a4 Slc39a12 Slc39a2 Slc47a1 Rft1 Slc5a8 Slurp1 Smpx Smtn Spag4 Spast Srebf1 St6gal1 Stat4 Ston1 Stx18 Styxl2 Sult6b1 Surf6 Suv39h2 Syap1 Taar5 Taf9b Tas1r3 Tas2r146-ps1
Tcaf2 Tcea1 Tcf15 Tcl1 Tead1 Tex101 Tie1 Tmem106c Tmem239 Tmem45a Tmem52 Tmprss11f Tmx1 Tnfsf13b Tnxb Tomm20 Tor1b Tpcn2 Treml2 Trim31 Trim47 Trim56 Trmu Tshb Tspan10
Tssk4 Ttc38 Ttc4 Ttr Tube1 Uba1 Unc119 Unc13c Usp43 Utf1 Uts2 Vps50 Vwa5a Wdr31 Wdr72 Zbtb49 Zfp182 Zfp30 Zfp560 Zic3 ZNF205 ZNF558 ZNF778 ZNF804B Zswim5
